microRNA set: AC093734.11
Species: Homo sapiens
Database: miEAA, NPInter mature

microRNAs (1):
hsa-miR-106a-3p
